Organism: Dictyostelium discoideum
Source: Gene Ontology annotations
Aspect: biological process
Evidence codes: IBA biological aspect of ancestor

Genes annotated directly: involved in, IBA (7):
- DDB_G0270312 (GNS1/SUR4 family protein)
- DDB_G0271066 (hypothetical protein)
- DDB_G0272012 (GNS1/SUR4 family protein)
- DDB_G0274669 (hypothetical protein)
- DDB_G0277569 (GNS1/SUR4 family protein)
- eloA (GNS1/SUR4 family protein)
- sre1 (steroid isomerase)

GO term: fatty acid elongation, saturated fatty acid
Elongation of a saturated fatty acid chain.
Identifier: GO:0019367
Parent terms: is a fatty acid elongation
